Disease: Waisman syndrome
Species: Drosophila melanogaster
Database: Alliance of Genome Resources disease annotations
Description: A syndrome characterized by delayed psychomotor development, impaired intellectual development, and early-onset Parkinson disease that has material basis in hemizygous or homozygous mutation in the RAB39B gene on chromosome Xq28.
Identifier: DOID:0111781
Synonyms: basal ganglia disorder with mental retardation; Basal Ganglion Disorder With Mental Retardation; BGMR; early-onset parkinsonism-intellectual disability syndrome; early onset parkinsonism with mental retardation; Laxova Brown Hogan syndrome
Parent terms: is a early-onset Parkinson's disease; is a X-linked recessive disease; is a intellectual disability; is a syndrome; is a basal ganglia disease
Evidence codes: IEA electronic annotation

Associated genes (1):
- Rab39 (Rab39): implicated via orthology, IEA based on RAB39B (Hsa)
